carotid artery occlusion
Mus musculus, Rat Genome Database disease ontology annotations

Identifier: DOID:807
Synonyms: Occlusion and stenosis of carotid artery
Parent terms: is a carotid artery disease; is a occlusion precerebral artery
Evidence codes: IEP expression pattern

Genes annotated directly (1):
- Dab2ip (disabled 2 interacting protein): IEP PMID:31619063
